Organism: Rattus norvegicus
Source: Gene Ontology annotations
Aspect: biological process
Evidence codes: IDA direct assay; ISS sequence or structural similarity

Genes annotated directly (1):
- Dyrk1a: involved in, IDA PMID:8631952

Genes annotated directly: involved in, ISS (11):
- Csf1r (colony stimulating factor 1 receptor)
- Efemp1 (EGF-like fibulin extracellular matrix protein 1)
- Erbb4 (erb-b2 receptor tyrosine kinase 4)
- Fer (FER tyrosine kinase)
- Fgfr4 (fibroblast growth factor receptor 4)
- Fgr (FGR proto-oncogene, Src family tyrosine kinase)
- Flt1 (Fms related receptor tyrosine kinase 1)
- Hck (HCK proto-oncogene, Src family tyrosine kinase)
- Kdr (kinase insert domain receptor)
- Pdgfb (platelet derived growth factor subunit B)
- Syk (spleen associated tyrosine kinase)

Further genes annotated to more specific terms (4):
- Ddr1 (discoidin domain receptor tyrosine kinase 1)
- Jak2 (Janus kinase 2)
- Ntrk1 (neurotrophic receptor tyrosine kinase 1)
- Src (SRC proto-oncogene, non-receptor tyrosine kinase)

GO term: peptidyl-tyrosine phosphorylation
The phosphorylation of peptidyl-tyrosine to form peptidyl-O4'-phospho-L-tyrosine.
Identifier: GO:0018108
Parent terms: is a protein phosphorylation
Child terms with annotated genes: peptidyl-tyrosine autophosphorylation (3); activation of Janus kinase activity (1)
